Compounds and their targets, Probes & Drugs
Organism: Homo sapiens

PD169184: GRK5 (covalent; biochemical pActivity 6.55)
PD169202: GRK5 (covalent; biochemical pActivity 6.89); GRK2 (biochemical pActivity 4.89)
PD169190: GRK5 (covalent; biochemical pActivity 6.89); GRK2 (biochemical pActivity 5.77)
PD169198: GRK5 (covalent; biochemical pActivity 6.96); GRK2 (biochemical pActivity 6.16)
PD169206: GRK5 (covalent; biochemical pActivity 7.02); GRK2 (biochemical pActivity 4.82)
PD169182: GRK5 (covalent; biochemical pActivity 7.52); GRK2 (biochemical pActivity 4.92)
PD169186: GRK5 (covalent; biochemical pActivity 7.54); GRK2 (biochemical pActivity 4.96)
WAY-225588: GRK6 (biochemical pActivity 4.59)
PD202034: GRK6 (biochemical pActivity 4.92)
PD218531: GRK6 (biochemical pActivity 5.17)
PD218550: GRK6 (biochemical pActivity 5.19)
WAY-359594: GRK6 (biochemical pActivity 5.35)
WAY-117443: GRK6 (biochemical pActivity 5.36)
PD233258: GRK6 (biochemical pActivity 5.47)
PD217340: GRK6 (biochemical pActivity 5.59)
WAY-322475: GRK6 (biochemical pActivity 5.81)
MINOCYCLINE: GRK6 (biochemical pActivity 5.86)
WAY-322454: GRK6 (biochemical pActivity 5.99)
PD218590: GRK6 (biochemical pActivity 6.01)
AH20685XX: GRK6 (inhibitor; biochemical pActivity 5.69)
Ro 67-4853: GRM1 (allosteric modulator; biochemical pActivity 5.1)
CPCCOEt: GRM1 (allosteric modulator; biochemical pActivity 5.5; cellular pActivity 4.64); GRM5 (neutral; biochemical pActivity 4.9)
VU-71: GRM1 (allosteric modulator; biochemical pActivity 5.62)
NPS 2390: GRM1 (allosteric modulator; biochemical pActivity 6.0; cellular pActivity 8.3)
VU0483605: GRM1 (allosteric modulator; biochemical pActivity 6.41; cellular pActivity 6.41); GRM5 (allosteric modulator; biochemical pActivity 6.48)
BAY 367620: GRM1 (allosteric modulator; biochemical pActivity 6.8)
Ro0711401: GRM1 (allosteric modulator; biochemical pActivity 6.85; cellular pActivity 6.61); CYP2C9 (biochemical pActivity 6.22); CYP1A2 (biochemical pActivity 4.89)
LY456236: GRM1 (allosteric modulator; biochemical pActivity 6.9); MAPT (biochemical pActivity 4.55)
PMID17532216C2f: GRM1 (allosteric modulator; biochemical pActivity 6.9; cellular pActivity 5.85)
VU0469650: GRM1 (allosteric modulator; biochemical pActivity 7.0)
cis-10 [PMID: 15771457]: GRM1 (allosteric modulator; biochemical pActivity 7.03)
PMID16099654C4b: GRM1 (allosteric modulator; biochemical pActivity 7.19)
PMID16099654C3a: GRM1 (allosteric modulator; biochemical pActivity 7.19; cellular pActivity 6.97)
CFMMC: GRM1 (allosteric modulator; biochemical pActivity 7.3)
LY456066: GRM1 (allosteric modulator; biochemical pActivity 7.55; cellular pActivity 7.55)
PMID20346665C27: GRM1 (allosteric modulator; biochemical pActivity 7.57); GRM5 (biochemical pActivity 6.94)
Ro 01-6128: GRM1 (allosteric modulator; biochemical pActivity 7.6)
Ro67-7476: GRM1 (allosteric modulator; biochemical pActivity 7.7)
EM-TBPC: GRM1 (allosteric modulator; biochemical pActivity 7.77)
PMID12470711C3: GRM1 (allosteric modulator; biochemical pActivity 7.8)
